Organism: Mus musculus
Source: Gene Ontology annotations
Aspect: biological process
Evidence codes: IEA electronic annotation; ISO sequence orthology

Genes annotated directly: involved in, ISO (18):
- Nox1 (NADPH oxidase 1)
- Dock7 (dedicator of cytokinesis 7)
- Pdgfb (platelet derived growth factor subunit B)
- Tlr2 (toll-like receptor 2)
- Lrp1 (low density lipoprotein receptor-related protein 1)
- Ager (advanced glycosylation end product-specific receptor)
- Xbp1 (X-box binding protein 1)
- Atp7a (ATPase, copper transporting, alpha polypeptide)
- Pak1 (p21 (RAC1) activated kinase 1)
- Smo (smoothened, frizzled class receptor)
- Dock4 (dedicator of cytokinesis 4)
- Fat1 (FAT atypical cadherin 1)
- Pcsk5 (proprotein convertase subtilisin/kexin type 5)
- Agt (angiotensinogen)
- Myocd (myocardin)
- Fgf9 (fibroblast growth factor 9)
- Myo5a (myosin VA)
- Kcnn4 (potassium intermediate/small conductance calcium-activated channel, subfamily N, member 4)

Genes annotated directly: involved in, ISO; IEA (7):
Ddr2, Tert, Map3k7, Mdm2, Nrp1, Ssh1, Iqgap1

Genes annotated directly: involved in, IEA; ISO (4):
- Adamts1 (ADAM metallopeptidase with thrombospondin type 1 motif 1)
- Igfbp5 (insulin-like growth factor binding protein 5)
- Nr4a3 (nuclear receptor subfamily 4, group A, member 3)
- Dock5 (dedicator of cytokinesis 5)

GO term: positive regulation of vascular associated smooth muscle cell migration
Any process that activates or increases the frequency, rate or extent of vascular associated smooth muscle cell migration.
Identifier: GO:1904754
Synonyms: positive regulation of vascular smooth muscle cell migration; up regulation of vascular associated smooth muscle cell migration; up regulation of vascular smooth muscle cell migration; up-regulation of vascular associated smooth muscle cell migration; up-regulation of vascular smooth muscle cell migration; upregulation of vascular associated smooth muscle cell migration
Parent terms: is a positive regulation of smooth muscle cell migration; is a regulation of vascular associated smooth muscle cell migration
Regulates: positively regulates vascular associated smooth muscle cell migration
